# L-histidine, sodium:proton antiporter activity

Organism: Rattus norvegicus
Source: Gene Ontology annotations
Aspect: molecular function
Evidence codes: EXP inferred from experiment; IDA direct assay; IEA electronic annotation; ISO sequence orthology; ISS sequence or structural similarity

Enables the transfer of a solute or solutes from one side of a membrane to the other according to the reaction: H+(in) + L-histidine(out) + Na+(out) = H+(out) + L-histidine(in) + Na+(in).

Genes annotated directly (2):
- Slc38a3 (solute carrier family 38, member 3): enables, EXP PMID:10619430; IDA PMID:11742981; IDA PMID:28272791; ISS; 2 more
- Slc38a5 (solute carrier family 38, member 5): enables, EXP PMID:11698233; EXP PMID:15218073

Identifier: GO:0140832
Parent terms: is a L-histidine transmembrane transporter activity; is a sodium:proton antiporter activity; is a azole:proton antiporter activity; is a amino acid:monoatomic cation antiporter activity
